Organism: Homo sapiens
Source: GenCC gene-disease validity submissions

Genes (1):
- ATAD3A (ATPase family AAA domain containing 3A): supportive (autosomal recessive, Orphanet) PMID:28549128

Disease: lethal pontocerebellar hypoplasia-hypotonia-respiratory insufficiency syndrome due to a point mutation
Identifier: MONDO:0036217
